mitochondrial outer membrane fusion
Schizosaccharomyces pombe, Gene Ontology annotations

The membrane organization process that joins two mitochondrial outer membranes to form a single membrane.

Identifier: GO:1990626
Synonyms: mitochondrion outer membrane fusion
Parent terms: is a outer mitochondrial membrane organization; part of mitochondrial fusion
Aspect: biological process
Evidence codes: IBA biological aspect of ancestor; IEA electronic annotation; IMP mutant phenotype

Genes annotated directly (2):
- fzo1 (dynamin-like GTPase fzo1): involved in, IMP PMID:33125111; IEA
- ugo1 (transport protein Ugo1): involved in, IBA
